Gene set: COPI-COATED VESICLE
Species: Homo sapiens
Database: Enrichr library COMPARTMENTS Curated 2025
Set type: proteins located in a subcellular compartment
Resource: https://compartments.jensenlab.org/Search

Genes (17):
COPG1, COPZ2, COPZ1, COPB1, VMA12, TMED3, COPB2, COPG2, SCYL1, COPE, TMED10, TMED7, VMA22, ARCN1, TMED2, DIPK2A, COPA
